gga-miR-1747-5p
Gallus gallus, miRDB v6.0

Method: targets predicted by MirTarget, scored from 50 to 100; a score above 80 is most likely real

Predicted targets, score 80 to 90 (85):
- ADCY9 (adenylate cyclase 9)
- AHSG (alpha 2-HS-glycoprotein)
- ANXA5 (annexin A5)
- AP3M2 (adaptor related protein complex 3 mu 2 subunit)
- ARFGEF2 (ADP ribosylation factor guanine nucleotide exchange factor 2)
- ARHGAP21 (Rho GTPase activating protein 21)
- ARID4A (AT-rich interaction domain 4A)
- ARL5B (ADP ribosylation factor like GTPase 5B)
- ARMC1 (armadillo repeat containing 1)
- ARNTL (aryl hydrocarbon receptor nuclear translocator like)
- CCDC6 (coiled-coil domain containing 6)
- CCNC (cyclin C)
- CD164 (CD164 molecule)
- CDK2AP1 (cyclin dependent kinase 2 associated protein 1)
- CEP192 (centrosomal protein 192)
- CREB3L2 (cAMP responsive element binding protein 3 like 2)
- CTTNBP2NL (CTTNBP2 N-terminal like)
- EIF4G2 (eukaryotic translation initiation factor 4 gamma 2)
- EPHA10 (EPH receptor A10)
- FBXW7 (F-box and WD repeat domain containing 7)
- FER (fer (fps/fes related) tyrosine kinase)
- GABRA1 (gamma-aminobutyric acid type A receptor alpha1 subunit)
- GALNT1 (polypeptide N-acetylgalactosaminyltransferase 1)
- GALT (galactose-1-phosphate uridylyltransferase)
- GK2 (glycerol kinase 2)
- GNG12 (G protein subunit gamma 12)
- GPATCH2L (G-patch domain containing 2 like)
- HADHA (hydroxyacyl-CoA dehydrogenase/3-ketoacyl-CoA thiolase/enoyl-CoA hydratase (trifunctional protein), alpha subunit)
- HDAC11 (histone deacetylase 11)
- HMGB2 (high mobility group box 2)
- HPS6 (HPS6, biogenesis of lysosomal organelles complex 2 subunit 3)
- IGSF10 (immunoglobulin superfamily member 10)
- INIP (INTS3 and NABP interacting protein)
- KCNK4 (potassium channel, subfamily K, member 4)
- KLF7 (Kruppel like factor 7)
- LMCD1 (LIM and cysteine rich domains 1)
- LMO3 (LIM domain only 3)
- LOC421419 (uncharacterized LOC421419)
- MAGT1 (magnesium transporter 1)
- MAPK13 (mitogen-activated protein kinase 13)
- MAPK14 (mitogen-activated protein kinase 14)
- MAPRE1 (microtubule associated protein RP/EB family member 1)
- MTDH (metadherin)
- NIT2 (nitrilase family member 2)
- NPTX2 (neuronal pentraxin 2)
- NR4A3 (nuclear receptor subfamily 4 group A member 3)
- NTRK3 (neurotrophic receptor tyrosine kinase 3)
- OSBPL6 (oxysterol binding protein like 6)
- PANK3 (pantothenate kinase 3)
- PCDH7 (protocadherin 7)
- PCDHGC3 (protocadherin gamma subfamily C, 3)
- PDE10A (phosphodiesterase 10A)
- PHTF2 (putative homeodomain transcription factor 2)
- PLPPR4 (phospholipid phosphatase related 4)
- POFUT1 (protein O-fucosyltransferase 1)
- PPHLN1 (periphilin 1)
- PRSS35 (protease, serine 35)
- PTPN12 (protein tyrosine phosphatase, non-receptor type 12)
- QKI (QKI, KH domain containing RNA binding)
- RAD51B (RAD51 paralog B)
- RBM3 (RNA binding motif (RNP1, RRM) protein 3)
- RBMS3 (RNA binding motif single stranded interacting protein 3)
- RBPJ (recombination signal binding protein for immunoglobulin kappa J region)
- RCN1 (reticulocalbin 1)
- RCOR1 (REST corepressor 1)
- RNF19A (ring finger protein 19A, RBR E3 ubiquitin protein ligase)
- RP9 (retinitis pigmentosa 9 (autosomal dominant))
- SCAF11 (SR-related CTD-associated factor 11)
- SEC61A2 (Sec61 translocon alpha 2 subunit)
- STAG2 (stromal antigen 2)
- TASLL2 (TLR adaptor interacting with endolysosomal SLC15A4 like 2)
- TBC1D5 (TBC1 domain family member 5)
- TDRP (testis development related protein)
- TMLHE (trimethyllysine hydroxylase, epsilon)
- TSC22D1 (TSC22 domain family member 1)
- TTC39A (tetratricopeptide repeat domain 39A)
- UBASH3B (ubiquitin associated and SH3 domain containing B)
- UBE2G1 (ubiquitin conjugating enzyme E2 G1)
- UNC5A (unc-5 netrin receptor A)
- USP31 (ubiquitin specific peptidase 31)
- VIM (vimentin)
- WDR76 (WD repeat domain 76)
- WSB2 (WD repeat and SOCS box containing 2)
- ZBTB20 (zinc finger and BTB domain containing 20)
- ZNF503 (zinc finger protein 503)

Predicted targets, score 90 to 100 (28):
ADAM23, ADGRF5, ANO6, BNIP2, DOT1L, HAAO, HOXD8, KBTBD2, LOC427010, MAD2L2, MAP2K4, MARCHF4, MYH15, NEFH, NRP1, PCMTD1, PDCD6IP, PDZD2, RAB3C, RBP1, RGS3, SLC16A14, SLC30A7, SPRED1, TAPT1,
TSEN15, UGP2, ZFYVE26

Transcript models since retired from RefSeq, score 80 or more (43):
XM_015280140, XM_003640569, XM_015284690, XM_015291732, XM_015279789, XM_015296917, XM_015279300, XM_015289427, XM_004938249, XM_015283076, XM_004938654, XM_015293637, XM_004937167, XM_015279856, XM_004937965, XM_015277279, XM_015282475, XM_015281532, XM_015277501, XM_015277502, XM_004944560, XM_015275434, XM_417655, XM_416410, XM_003641125,
XM_015299865, XM_004937069, XM_004936566, XM_015285167, XM_015281295, XM_015289428, XM_015299600, XM_004940409, XM_015277498, XM_015279006, XM_015286180, XM_015293711, XM_004940528, XM_015285166, XM_015285389, XM_015279302, XM_015295264, XM_004935624
